Organism: Homo sapiens
Source: DrugCentral

Targets (11):
- CA7 (carbonic anhydrase 7): pKi 5.48; enzyme
- CA3 (carbonic anhydrase 3): pKi 5.25; enzyme
- CA14 (carbonic anhydrase 14): pKi 7.32; enzyme
- CA2 (carbonic anhydrase 2): pKi 5.04; enzyme
- CA9 (carbonic anhydrase 9): pKi 5.04; enzyme
- CA4 (carbonic anhydrase 4): pKi 5.17; enzyme
- CA5B (carbonic anhydrase 5B): pKi 5.28; enzyme
- CA5A (carbonic anhydrase 5A): pKi 5.03; enzyme
- CA1 (carbonic anhydrase 1): pKi 5.51; enzyme
- CA6 (carbonic anhydrase 6): pKi 5.7; enzyme
- CA12 (carbonic anhydrase 12): pKi 5.05; enzyme

Compound: coumarin
